Factor: CREB3L2 (cAMP responsive element binding protein 3 like 2)
Species: Homo sapiens
Database: GTRD 20.06
Method: at least one ChIP-seq meta-cluster of the factor in the promoter, -1000 to +100 bp from the transcription start site

Bound genes (158):
ABCB8, AC004771.4, AC022098.4, AC087388.1, AC092944.1, ADAMTS7P4, ADPRHL1, AL359711.2, ALKBH7, ANAPC13, AP2B1, ARID4A, ARMH4, AURKB, BBS4, BPGM, BTG3-AS1, CAGE1, CASD1, CCDC59, CCDC66, CD164, CEP63, CFAP298, CFAP298-TCP10L,
CIC, CLDN4, CNOT2, COPA, COPZ1, CSTF3-DT, CWC22, CWC27, DMAP1, DNM2, DRC9, DSN1, DUT, EFCAB6, EFCAB6-DT, EIF2A, EIF2AK3, EIF2AK3-DT, EIF2B5, EME1, ENSG00000120709, ENSG00000223734, ENSG00000231154, ENSG00000233797, ENSG00000248942,
ENSG00000249572, ENSG00000258017, ENSG00000261242, ENSG00000272721, FKBP14, FLAD1, FNTB, GFM2, GOLGB1, GOLT1B, GUCD1, H2AC12, H2BC15, H4C5, HBP1, HIGD2A, HMGCS1, HNRNPA1, IRGQ, ISY1, ISY1-RAB43, KDM8, KIAA0586, LAPTM4A, LNP1,
LOC105274304, LOC105370532, LOC124902453, LSM8, MAGOHB, MAP3K14, MED8, METTL25, MIR4512, MIR638, MORF4L2, MRPL17, MRPL27, MRPS27, NCSTN, NME1, NME1-NME2, NOL6, NOP16, NR1D1, NSA2, PDCD10, PJA2, PLEKHA8, POC5,
PPP2R5E, PRANCR, PRKAR1A, PRKCI, PSMA3-AS1, PTBP1, PTCD2, RACK1, RBM39, RECQL, RFX1, RIOK1, RNA5SP146, RPA2, RPL27, RPL35A, RPL37, RPL8, SEC23B, SEC24C, SERP1, SERPINI1, SF3A3, SLC52A3, SNORD95,
SNRPD3, SP1, SPAG7, SPATA46, SPTLC2, SREK1IP1, SRRM5, SZT2, TARS1, TBC1D8B, TIMM9, TM9SF4, TOMM70, TRMT13, TTC1, TUBA1B, WDR11, WDR11-DT, WDR89, WRAP53, ZNF165, ZNF394, ZNF460, ZNF561, ZNF561-AS1,
ZNF576, ZNF580, ZNF581, ZNF687, ZNF687-AS1, ZRANB2, ZRANB2-DT, ZSWIM1
